Proliferative cell, Peritoneal fluid
Homo sapiens, CellMarker 2.0

Papers: Mass cytometry analysis reveals a distinct immune environment in peritoneal fluid in endometriosis: a characterisation study. BMC medicine 2020 (PMID 31907005)
Tissue: Peritoneal fluid
Condition: normal

Marker genes (1):
- Ki67: experiment (PMID 31907005)
